Organism: Xenopus tropicalis
Source: Alliance of Genome Resources disease annotations
Evidence codes: IEA electronic annotation

Associated genes (1):
- lamb1 (laminin subunit beta 1): implicated via orthology, IEA based on LAMB1 (Hsa)

Disease: leukoencephalopathy with variable cortical brain malformations and/or hydrocephalus
A lissencephaly characterized by hydrocephalus, seizures, severely delayed psychomotor development, and cobblestone changes in the cortex, more severe in the posterior region, and subcortical band heterotopia that has material basis in homozygous or compound heterozygous mutation in the LAMB1 gene on chromosome 7q31.1.
Identifier: DOID:0112230
Synonyms: COBBLESTONE LISSENCEPHALY WITHOUT MUSCULAR OR OCULAR INVOLVEMENT; LAMB1-related condition; LIS5; lissencephaly 5
Parent terms: is a lissencephaly; is a autosomal recessive disease
